invasive lobular carcinoma
Rattus norvegicus, Rat Genome Database disease ontology annotations

A breast lobular carcinoma that is characterized by infiltration into the tissue of the breast outside of the lobule where it originated.

Identifier: DOID:3457
Synonyms: infiltrating lobular carcinoma; invasive lobular breast carcinoma
Parent terms: is a breast lobular carcinoma
Evidence codes: ISO sequence orthology

Genes annotated directly (10):
- Brca2 (BRCA2, DNA repair associated): ISO from ClinVar PMID:14973102
- Ccnd1 (cyclin D1): ISO PMID:12203362; ISO PMID:12448002
- Ccnd2 (cyclin D2): ISO PMID:14601057
- Cd44 (CD44 molecule): ISO PMID:11245336
- Cdh1 (cadherin 1): ISO PMID:17660459; ISO PMID:18213475
- Ctnna1 (catenin alpha 1): ISO PMID:12047765
- Ctnnb1 (catenin beta 1): ISO PMID:17721269
- Erbb2 (erb-b2 receptor tyrosine kinase 2): severity, ISO PMID:16761510
- Faslg (Fas ligand): ISO PMID:10640988
- Stat5a (signal transducer and activator of transcription 5A): ISO PMID:15609129
